# brachydactyly type B1

Organism: Homo sapiens
Source: Alliance of Genome Resources disease annotations
Evidence codes: IAGP association of genotype and phenotype; IEA electronic annotation

A brachydactyly characterized by short middle phalanges, rudimentary or absent terminal phalanges and nail aplasia that has material basis in heterozygous mutation in the ROR2 gene on chromosome 9q22.

Associated genes (1):
- ROR2 (ROR family WNT receptor 2): implicated, IAGP PMID:21377971; IAGP PMID:19461659; IAGP PMID:25696018; 3 more | implicated via orthology, IEA based on Ror2 (Mmu)

Identifier: DOID:0110969
Synonyms: BDB; BDB1; brachydactyly, type B
Parent terms: is a brachydactyly; is a genetic disease
